Organism: Mus musculus (genes given as human orthologs)
Source: Harmonizome dataset MPO Gene-Phenotype Associations
Set type: phenotype
Association: gene-phenotype associations from phenotyping studies of knockout mice
Measurement: association by various assays depending on phenotype

Genes (7):
APC, AXIN1, EPHA2, GDF3, LDB1, TBXT, ZIC3

Gene list: split notochord
the appearance of an abnormal division in the axial fibrocellular cord in embryos around which develops the vertebral primordia (Mammalian Phenotype Ontology, MP_0004713)
Link: http://www.informatics.jax.org/searches/Phat.cgi?id=MP:0004713
